# spermidine biosynthetic process

Organism: Danio rerio
Source: ZFIN single-gene phenotypes, by affected structure or process
Aspect: biological process

The chemical reactions and pathways resulting in the formation of spermidine, N-(3-aminopropyl)-1,4-diaminobutane.

Genes whose perturbation gives this phenotype (1):
- srm (spermidine synthase): (decreased occurrence) srm<t26743/t26743> (TU) ZDB-PUB-160525-12

Identifier: GO:0008295
Synonyms: spermidine anabolism; spermidine biosynthesis; spermidine formation; spermidine synthesis
Parent terms: is a polyamine biosynthetic process; is a spermidine metabolic process
